Organism: Danio rerio
Source: Alliance of Genome Resources disease annotations
Evidence codes: IEA electronic annotation

Associated genes (1):
- wnt5a (wingless-type MMTV integration site family, member 5a): implicated via orthology, IEA based on WNT5A (Hsa)

Disease: autosomal dominant Robinow syndrome 1
A Robinow syndrome characterized by autosomal dominant inheritance of dysmorphic features resembling a fetal face, mesomelic limb shortening, hypoplastic external genitalia in males, and renal and vertebral anomalies that has material basis in heterozygous mutation in the WNT5A gene on chromosome 3p.
Identifier: DOID:0060766
Synonyms: DRS1; WNT5A-related condition
Parent terms: is a autosomal dominant disease; is a Robinow syndrome
